Organism: Homo sapiens
Source: ScType database
Tissue: Immune_plus

Expressed markers (28):
- CCR6 (C-C motif chemokine receptor 6)
- CCR7 (C-C motif chemokine receptor 7)
- CD2 (CD2 molecule)
- CD247 (CD247 molecule)
- CD27 (CD27 molecule)
- CD3D (CD3 delta subunit of T-cell receptor complex)
- CD3E (CD3 epsilon subunit of T-cell receptor complex)
- CD3G (CD3 gamma subunit of T-cell receptor complex)
- CD4 (CD4 molecule)
- CD45RA
- CD52 (CD52 molecule)
- CD6 (CD6 molecule)
- CTLA4 (cytotoxic T-lymphocyte associated protein 4)
- DAPL1 (death associated protein like 1)
- FOXP3 (forkhead box P3)
- GZMB (granzyme B)
- IL2RA (interleukin 2 receptor subunit alpha)
- IL7R (interleukin 7 receptor)
- ITGAM (integrin subunit alpha M)
- LCK (LCK proto-oncogene, Src family tyrosine kinase)
- LTB (lymphotoxin beta)
- PTPRC (protein tyrosine phosphatase receptor type C)
- SELL (selectin L)
- SHISA5 (shisa family member 5)
- THY1 (Thy-1 cell surface antigen)
- TNFRSF8 (TNF receptor superfamily member 8)
- TRAC (T cell receptor alpha constant)
- TRBC2 (T cell receptor beta constant 2)

Markers expected to be absent (5):
- CD25
- CD44 (CD44 molecule (IN blood group))
- CD69 (CD69 molecule)
- FAS (Fas cell surface death receptor)
- HLA-DRA (major histocompatibility complex, class II, DR alpha)

Cell type: Naive CD4+ T cells, Immune_plus
